Organism: Mus musculus
Source: miEAA, miRPathDB GO Biological process mature

microRNAs (5):
mmu-miR-148b-3p, mmu-miR-152-3p, mmu-miR-1960, mmu-miR-3078-5p, mmu-miR-378a-3p

microRNA set: negative regulation of immune system process
